# golgi trans cisterna

Organism: Homo sapiens
Source: Harmonizome dataset LOCATE Curated Protein Localization Annotations
Set type: cellular component
Association: protein-cellular component associations from low-throughput or high-throughput protein localization assays
Measurement: association by data aggregation

The Golgi cisterna farthest from the endoplasmic reticulum; the final processing compartment through which proteins pass before exiting the Golgi apparatus; the compartment in which N-linked protein glycosylation is completed. (Gene Ontology, GO_0000138)

Genes (13):
ABO B4GALT1 B4GALT2 B4GALT3 B4GALT4 B4GALT6 FUT1 FUT7 FUT9 ST3GAL1 ST3GAL2 ST3GAL3 ST6GAL1

Link: http://locate.imb.uq.edu.au/searchpages/HumanGO:0000138.shtml
